Disease: Melanoma, B16
Species: Homo sapiens
Database: DisGeNET, all sources
UMLS: C0004565
Class: Neoplastic Process; Experimental Model of Disease

Score 0.3 or more (7):
CALR, BRAF, IFNB1, PTEN, PXN, KDM1A, KDM4C

Score below 0.1, mostly text-mined (150):
DCT, CSF2, RANBP2, PMEL, CTLA4, MLANA, IL2, TNF, TRP-AGG2-6, TYR, DDX53, RTL1, IL1B, MUC1, CXCR4, CD274, CALM1, CALM2, CALM3, KRIT1, FGF2, GTF2H1, HSPA4, IFNA1, IFNA13,
IFNG, IL6, IL15, KDR, NME1, MAPK1, STAT3, TP53, TYRP1, VEGFA, SQSTM1, KHDRBS1, HPSE, RALBP1, NUP62, FOXP3, DCTN4, ZNF654, ANKRD36B, CAMKMT, ARG1, BCL2, BGN, C1QA, CA5A,
CD40, CD47, CDK4, CRK, MAPK14, CTNNB1, EGFR, EPHB2, ERBB2, ESR1, FLT1, MTOR, GGT1, GLB1, GSK3A, HGF, HSF1, HSP90AA1, IL4R, TNFRSF9, IRF1, IRF3, IRF7, ITGAM, ITGB1,
ITIH4, NAA10, MAGEA1, MBP, MC1R, RAB8A, MMP9, MYD88, NOTCH1, NPR1, NRCAM, PDCD1, PIK3CA, PIK3CB, PIK3CD, PIK3CG, PRSS1, PRTN3, CCL5, SMPD1, TRBV20OR9-2, TERT, TGFB1, TGFBR1, THBS1,
TIMP1, HSP90B1, TRP-AGG2-5, TRPC1, UQCRFS1, VEGFB, VTN, AIMP2, TFPI2, TCL1A, RASAL1, RIPK1, TNFSF14, GRAP2, NCR1, CXCL14, PRDX6, TCL1B, ZEB2, HYOU1, LAMTOR5, AHSA1, CD160, STAB1, CD2AP,
RNF19A, SYF2, POLDIP2, PHGDH, ERVW-1, MAGEC2, IL17D, BATF3, SUPT20H, ERVK-6, KDM7A, ANTXR1, IL17RC, GGTLC1, SLC35A4, SLAMF6, RLS1, IL27, GGTLC5P, GGTLC3, GGT2P, CCR2, GGTLC4P, ERVK-20, LOC102724197
